Cell type: Olfactory ensheathing cell, Spinal cord
Species: Mus musculus
Database: CellMarker 2.0
Cell Ontology: CL:0011028
Papers: Direct neuronal reprogramming of olfactory ensheathing cells for CNS repair. Cell death & disease 2019 (PMID 31501413)
Tissue: Spinal cord
Condition: normal

Marker genes (3):
- Gfap (glial fibrillary acidic protein): experiment (PMID 31501413)
- Padi6 (peptidyl arginine deiminase, type VI): reported as P75; experiment (PMID 31501413)
- S100β: experiment (PMID 31501413)
